GO term: positive regulation of protein tyrosine kinase activity
Species: Mus musculus
Database: Gene Ontology annotations
Description: Any process that increases the rate, frequency, or extent of protein tyrosine kinase activity.
Identifier: GO:0061098
Parent terms: is a positive regulation of protein kinase activity; is a positive regulation of peptidyl-tyrosine phosphorylation; is a regulation of protein tyrosine kinase activity
Aspect: biological process
Evidence codes: IDA direct assay; IGI genetic interaction; IMP mutant phenotype; ISO sequence orthology; ISS sequence or structural similarity

Genes annotated directly (15):
- Egf (epidermal growth factor): acts upstream of or within, IDA PMID:7678348
- Abi3 (ABI family member 3): acts upstream of or within, ISO (has input Enah) PMID:17101133
- Wnt3a (WNT family member 3A): acts upstream of or within, IGI with Dvl2 PMID:19920076
- Reln (reelin): involved in, IMP PMID:21852430
- Lilra5 (leukocyte immunoglobulin-like receptor, subfamily A (with TM domain), member 5): involved in, ISO
- Srcin1 (SRC kinase signaling inhibitor 1): involved in, ISS; ISO
- Nedd9 (neural precursor cell expressed, developmentally down-regulated gene 9): involved in, ISS; ISO
- Unc119 (unc-119 lipid binding chaperone): involved in, ISO
- Abi2 (abl interactor 2): acts upstream of or within, ISO PMID:17101133
- Dok7 (docking protein 7): involved in, IDA PMID:20603078; ISO
- Csf1r (colony stimulating factor 1 receptor): involved in, ISO
- Abi1 (abl interactor 1): acts upstream of or within, ISO PMID:17101133
- Hsph1 (heat shock 105kDa/110kDa protein 1): acts upstream of or within, IDA (has input UniProtKB:P40763) PMID:19754877
- Cass4 (Cas scaffolding protein family member 4): involved in, ISS; ISO
- Dvl2 (dishevelled segment polarity protein 2): acts upstream of or within, IGI with Wnt3a PMID:19920076
